Organism: Homo sapiens
Source: Harmonizome dataset CTD Gene-Disease Associations
Set type: disease
Association: gene-disease associations by manual literature curation
Measurement: association by literature curation

Genes (570):
HLA-DQA1, CCL24, HP, ABCF1, IFNG, IL17A, OVAAL, SPON2, MYLK, IL6ST, IL2RB, HLA-DRB1, HLA-DRB4, CCL20, TNF, CCR2, IL1B, IL18, IL13, CCL11, CCL17, CCL19, TAC1, CYP1A1, PF4,
CXCR3, CXCR2, HLA-DRB5, MTHFR, SPP1, ALB, CD274, SELP, TNFRSF1B, TNFRSF1A, CCR6, DSG1, IL6, IL4, CCR1, CCR9, IL1R2, KNG1, CX3CL1, CXCL1, CXCL5, CXCL9, TGFB1, CCL2, CCL3,
CCL7, CCL4, CCL8, IL5RA, CASP1, CD40LG, IL1R1, ITGB2, HLA-DQB1, HLA-B, CXCL8, IL10, IL2, ICAM1, NOS2, IL5, HRH1, CAT, RELA, ATF3, PTGS2, IL1A, MAPK1, MMP9, BCL2,
GSTP1, IL12B, NFKB1, FAS, CCL5, CDKN1A, MYC, HMOX1, CASP3, BAX, JUN, CSF2, TNFAIP3, SERPINE1, GSR, NQO1, GCLM, CXCL2, CXCR4, TP53, HSPA1A, SOD1, NGF, VCAM1, SOD2,
TXNRD1, MAPK3, FOS, VEGFA, ARG2, RAC1, ABCB1, NFKBIA, CASP9, SQSTM1, GSTM1, NFE2L2, IL7R, CD86, CTSL, EGFR, CEBPB, FN1, GADD45A, DNAJB4, PPARG, GSTT1, MPO, COL1A1, CXCL10,
HSPA8, CCR5, FOSL1, TIMP1, GCLC, BCL2L1, SRXN1, CASP8, AKT1, BDNF, HSPB1, F3, MMP1, C3, MAPK9, NOS3, MMP2, CCND1, MAPK14, MAPK8, IL7, INHBA, HSPA6, DUSP1, CYP2E1,
ABCC1, BIRC3, SAA1, DDIT3, CALCA, GSK3B, CTSB, LCN2, BID, MAPT, UGT1A6, TNFAIP6, PMAIP1, PLA2G4A, CD40, CYP1A2, EGR1, RGS1, STAT1, THBS1, S100A4, ADM, CYP3A4, CREM, HRAS,
CP, TSC22D3, EDN1, CYP1B1, IFRD1, NOX4, IER3, HSPA5, CREB1, GRIN2A, SLFN12L, MT2A, CCL22, HSPD1, GPX3, TNFSF10, GSTA1, ACTA2, GPNMB, IRF1, IL12A, CCN2, CD36, PTP4A1, MFGE8,
PLAT, GDF15, G6PD, CSF2RB, FABP3, TLR4, BNIP3, TIMP2, CDKN1B, MMP3, CTSD, GZMA, FCGR2A, MCL1, TGFA, CCNB1, PLAU, TLR2, BECN1, FTH1, GADD45B, KLF4, TXN, CCN1, CSF3,
CDH1, COL18A1, FCGR2B, POR, CD8A, IL1RN, GOT1, HSPA1B, IFIT1, PCNA, PARP1, BAK1, STIP1, HIF1A, GSTA3, CASP4, PTGS1, SGK1, NUPR1, MAP2K1, SPHK1, CASP7, CAPN2, PLAUR, E2F1,
EGR2, IL11, GSTM3, S100A9, PRNP, MIF, NINJ1, CCR7, IL33R, ID2, ACTB, BAD, APOE, CD44, DDIT4, CEBPD, PTGER2, MMP12, FGF2, FASLG, SLC22A3, ATP2A2, TNFSF9, TFRC, MAP3K5,
CASP6, AGT, SFTPA1, XIAP, ALDH2, GPX1, AIF1L, MDM2, UBE2B, PTGER3, CYCS, LILRB4, FABP1, SLC7A11, BCL2L11, TH, ENPP2, CD80, IL15, AR, SLC22A2, CTNNB1, CSF2RBP1, DUSP4, PDGFRA,
CYP2F1, MGST1, ESR1, CANX, B2M, PPP1R15A, COL3A1, NAMPT, FCER1G, GSTM2, NFKBIZ, ISG15, EEF2, USPL1, CCNA2, STAT5B, SELL, GSTA2, TNFRSF12A, SRGN, SLC2A3, PSMA5, CXCL3, JUNB, TRAF6,
AKR1C2, SOD3, MUC16, BCL6, H2AX, CCT2, TRPA1, CD83, SQLE, ATF4, SLC3A2, GJA1, OSM, CLU, TF, AK2, ATG5, FOSL2, TFEC, SERPINA3, PIK3R1, UCP2, CXCL11, BCLAF1, COL4A1,
CSF2RA, COX15, HSPA9, CALR, KCNH2, LMCD1, HSPH1, MAFF, ARG1, PHGDH, HSP90AA1, CDK1, TNFRSF10B, CLIC4, MT3, TIMP3, S100A8, DFFA, SLC7A5, ACHE, APAF1, CDC20, IL4R, ADRM1, BBC3,
F2, SFTPB, IL3, STAT3, ATP1A1, BIRC2, GHR, HSF1, TGFB3, PRDX1, ASNS, F13A1, CFLAR, SLPI, THY1, MTOR, COMT, IRS1, ANGPTL4, RRM2, PDE4B, FGB, BIRC5, CCNB2, CCND3,
ANXA1, BTG1, PLIN2, SAA2, UBD, SLC2A4, INSIG1, PTGR1, ETS2, DUT, HNRNPA3, HMGCR, PRDX6, HSP90B1, MUC5AC, SLC2A1, DPYD, CYP2D6, NDRG1, EIF2S1, ACADM, RGS16, PPBP, CDK2, AREG,
GPX4, HSPE1, ZFP36, DICER1, MMP13, PPARA, AKR1B1, HMGB1, TYMP, CTSK, LTA, FKBP4, CH25H, GZMB, AQP3, PGD, PBK, BTG2, LITAF, SLC1A3, RB1, HNRNPC, CAV1, PTPRCAP, CTSC,
RELB, PRDX2, CFB, LOX, GADD45G, HERPUD1, GPAT3, XRCC1, FYN, NTF3, AKR1C3, JUND, RTP4, COPE, PSMD12, UGDH, ODC1, HBEGF, TXNRD2, ATP6V1A, CD68, CXCL12, USP18, SAA3P, PRKCD,
AHR, OGG1, IFIT2, IRS2, LEP, CHRNA4, NFIL3, SAT1, ABCC4, CSF3R, SLC30A1, ATG12, GSTA4, BUB1, NCF2, CSF1, ANXA2, BAG3, PSAT1, NR4A1, MT1A, DCN, CYBB, TRADD, ADRB2,
TRPV1, FST, ATP1B1, SHISA2, NPPB, FADD, HPX, TBX21, FGG, ELN, ANGPT1, OSMR, BDKRB1, TNFRSF10A, SLC22A5, TNC, IL12RB1, RAB32, NME7, FFAR2, ITGAM, NR3C1, FBXO9, TENT5A, EPAS1,
CD47, AXL, SLC22A4, CRP, PRICKLE1, DNAJB11, BMP6, ACTC1, SLC1A2, BCL3, CHEK2, BHLHE40, GSN, TGFB2, AKR1B10, AMPD3, HSPA1L, IL24, HNRNPA2B1, ME1, MACF1, LHFPL6, MAOA, ACACB, LYN,
PSMB5, NAT1, PKNOX2, THBS4, PIGR, CITED2, ATF5, PHLDA2, ENO3, PTEN, SNCA, NR1D2, FABP7, FDPS, FKBP1B, SYN2, MAP4K2, IL3RA, AURKA, SLC22A1

Gene set: Hypersensitivity
An immune system disease that is an exaggerated immune response to allergens, such as insect venom, dust mites, pollen, pet dander, drugs or some foods. (Human Disease Ontology, DOID_1205)
Link: http://ctdbase.org/detail.go?type=disease&acc=MESH:D006967
